# Bcl11b (B cell leukemia/lymphoma 11B)

Organism: Mus musculus
Source: DoRothEA, low-confidence levels D and E
Confidence scale: A (highest, curated) to E (lowest, predicted from motifs or co-expression)

Confidence E, positive mode of regulation (425):
Dennd1c, Camk4, Rbm47, Pde7a, Lef1, Gpr68, Slfn1, Iqank1, Lax1, Dock8, Prkx, Blk, Klrk1, Pim2, Fcrl2, S1pr5, Def6, Rnf44, Sh3rf2, Acap1, Foxn1, Apbb1ip, Ctsw, Ikbke, Sirpb1b,
Slfn3, Cenpk, Stap2, Gzmn, Crybg2, Trp73, Sack1h, Nlrc3, Galnt12, Samd3, F2rl1, Jakmip1, Cenpf, Cdc42se2, Tigit, Cd28, Pla2g4f, Gzmk, Arhgap27, Dsc2, Gprin2, Rasal3, Skap1, Sirpa, Tent5c,
Plek2, Crtam, Dsg1a, Sall1, Sp100, Pou2af1, Slamf7, Sytl1, Lrch4, Bcas1, Tbx21, Cd96, Spock2, Gramd1c, Cdh1, Cd3d, Fgd3, Pax5, Cd8b1, Septin1, Rab11fip4, Frmd4b, Neurl1b, Zfp185, A130010J15Rik,
Nhsl1, Arap2, Sirpb1a, Sema4a, Vill, Atp2a3, P2ry10, Nherf1, Lpar2, Tmem63c, Prss16, Arhgap9, Eml4, Kcna3, Ptpn6, Vav1, Evi2b, Gga2, Gzmf, Lpar5, Anxa8, Arhgap25, Cerkl, Gzme, Rps6ka1,
Itgal, Itk, Spint2, Patl2, Cdcp1, Fyb1, Trim17, Gpr55, Tespa1, Rassf5, Zbp1, Kcnn4, Cst7, Rab27b, Prdm1, AI467606, Scml4, Tfap2a, Cd200r1, Dsp, Ly75, Stxbp2, Gzma, Trim14, Tysnd1,
Mst1r, Styk1, Sla2, Clec2h, Ikzf1, Zfp296, Arhgef19, Cyb561, Ccdc88b, St14, Cd244a, Itga4, Rasgrp1, Aldh3a1, Lrrc56, Dgka, Il22ra1, Sapcd2, Prkcq, Cd7, Rab39b, Barx2, Clca2, Klrb1, Trim59,
Mki67, Atp10b, Espn, Hells, Dsg1b, Tet3, Rab37, Slc12a8, Cacna1i, Gpr171, Ttc16, Nkg7, Fcmr, Cyp2s1, Rin1, 2200002D01Rik, Jchain, Il7r, Mreg, Hcn2, Dsg1c, Il21r, Tcf7, Vav3, Rcan3,
Sema4d, Tiam1, Ptprc, Mal2, Cass4, Osbpl3, Nell2, Celsr1, Sgo1, Cd200r2, Crybg1, Dsc3, Cd6, Fcrl5, Bcl11a, Lig1, Dlx5, Tesmin, Stap1, Zc3h12d, Stk17b, Sh2d1a, Lpar3, Col17a1, Bicdl1,
Cd69, Sack1f, Ptgfrn, Tbc1d10c, Fat2, Abtb3, Mapk13, Ipcef1, Pak6, Map3k1, Ccr4, Mpzl3, Gapt, Foxj1, Cxcr4, Nuak2, Cd226, Inava, Sdr42e1, Vamp8, Ptpn7, Cd5, Klrb1f, Spns3, Bcl2l10,
Pycard, Arhgap30, Ifi208, Gzmg, Il2rb, Sdc1, Nup210, Btla, Coro2a, Tmc6, Klrb1c, Ccdc88c, Cd52, Irag2, Klrb1b, Itgb7, St8sia1, Tnfrsf18, Cd3e, Kdf1, Sbk1, Pask, Cramp1, Gzmm, Slfn2,
Gcsam, Csk, Kif21b, Cdca7, Pdcd1, Il2rg, Cep72, Oxnad1, Ltb4r2, Them5, Tfap2c, Dennd2d, Haspin, Gata3, Fcho1, Slfn4, Nlrp2, Slamf1, Sptssb, Casp2, Mycl, Grap2, Runx3, Cd48, Bik,
Ikzf2, H2-DMb1, Foxp3, Rgs14, Ubash3a, Lmtk3, Carmil2, Klc3, Eomes, Il12rb1, Sash3, Mzb1, Traf3ip3, Card11, Tjp3, Cdc42bpg, Zbtb7c, Tmem156, Smagp, Cds1, Ccl5, Rnf43, Il10ra, Zfp831, Syk,
Dock2, Lat, Tmprss13, Syt8, Fbxl16, Evpl, Cd3g, Cd27, Runx2, H2-DMb2, Cxcr3, Galnt6, Sirpb1c, Ccr5, Mctp2, Adgrg5, Irf5, Kif11, Cd200r4, Tagap1, Gjb3, Fgfr3, Dapp1, Ptpn22, Gpr15,
Ikzf3, Lrrk1, Rap2b, Limk2, Wnt10b, Fermt1, Pard6g, Ascl2, Trp63, Ly9, Tagap, Sox9, Calhm6, Akna, Tnfrsf13b, Rhoh, Sh3bp1, Irf4, Ctla4, Ifi213, Fndc10, Cd8a, Acp5, Gfi1, Fcrl6,
Myb, Fam110a, Adam28, Parp8, Cd200r3, Cd2, Slamf6, Tmc8, Irf8, Evi2, Srsf9, Plac8, Bin2, Ifi214, Ptk2b, Clec2g, Sit1, Gbp5, Map4k1, Rcc2, Zap70, Ano9, Cd247, Marveld2, Cdhr1,
Cxcl16, Gpr143, Clec2i, Klrb1a, Sidt1, Blnk, Lck, Themis, Rtkn2, Slc16a13, Tnfrsf13c, Pdcd4, Plch2, Wnt10a, Large2, Ttc22, Txk, Emb, Casp8, Apba2, Clec2e, Pbx4, Sowahd, Vdr, Ifnlr1,
Mcoln2, Igsf9, Matk, Stat4, Hsh2d, Clec2d, Tmem154, Spn, Edaradd, Duoxa1, Abo, E2f2, Prf1, Psd4, Ltb, Ildr1, Ms4a1, Nusap1, Gzmd, Tgfa, Gmip, Sox21, Prss12, Tnfrsf25, E2f7
